# increased myoblast apoptosis

Organism: Mus musculus
Source: Mouse Genome Informatics, Mammalian Phenotype annotations of single-gene genotypes

increase in the number of myoblasts undergoing programmed cell death

Genes whose perturbation gives this phenotype (1):
- Myh3 (myosin, heavy polypeptide 3, skeletal muscle, embryonic): Myh3<tm1.2Sajm>/Myh3<tm1.2Sajm> PMID:32094117

Identifier: MP:0030972
Parent terms: is a abnormal myogenesis; is a increased apoptosis
